frontonasal dysplasia
Homo sapiens, DISEASES (Jensen lab), knowledge channel; confidence from 1 to 5

A syndrome that is a cleft in thes nose, a broad nose, wide spaced eyes and a widow's peak.

Identifier: DOID:0081044
Synonyms: FND; FNM; frontonasal dysplasias; frontonasal malformation; frontorhiny; median facial cleft syndrome
Parent terms: is a syndrome; is a Craniofacial Abnormalities

Genes annotated directly (3):
- ALX1 (ALX homeobox 1): confidence 5, MedlinePlus
- ALX3 (ALX homeobox 3): confidence 5, MedlinePlus
- ALX4 (ALX homeobox 4): confidence 5, MedlinePlus
